Villous cytotrophoblast, Placenta
Homo sapiens, CellMarker 2.0

Cell Ontology: CL:0000351
Papers: Integrative single-cell and cell-free plasma RNA transcriptomics elucidates placental cellular dynamics. Proceedings of the National Academy of Sciences of the United States of America 2017 (PMID 28830992)
Tissue: Placenta
Condition: normal

Marker genes (1):
- PARP1 (poly(ADP-ribose) polymerase 1): single-cell sequencing (PMID 28830992)
